# GO0051496 positive regulation of stress fiber assembly

Organism: Homo sapiens
Source: miEAA, miRWalk GO mature

microRNAs (63):
hsa-let-7a-5p hsa-let-7b-5p hsa-miR-1-3p hsa-miR-100-5p hsa-miR-10a-5p hsa-miR-122-5p hsa-miR-1229-3p hsa-miR-124-3p hsa-miR-130a-3p hsa-miR-133a-3p hsa-miR-144-3p hsa-miR-145-5p hsa-miR-146b-5p hsa-miR-149-5p hsa-miR-155-5p hsa-miR-16-5p hsa-miR-17-5p hsa-miR-181b-5p hsa-miR-182-5p hsa-miR-183-5p hsa-miR-185-5p hsa-miR-186-5p hsa-miR-18a-5p hsa-miR-192-5p hsa-miR-193b-3p
hsa-miR-19a-3p hsa-miR-19b-3p hsa-miR-200a-3p hsa-miR-200c-3p hsa-miR-205-5p hsa-miR-206 hsa-miR-21-5p hsa-miR-221-3p hsa-miR-222-3p hsa-miR-24-3p hsa-miR-26a-5p hsa-miR-26b-5p hsa-miR-302a-3p hsa-miR-30c-5p hsa-mir-31 hsa-miR-31-3p hsa-miR-31-5p hsa-miR-320a-3p hsa-miR-320c hsa-miR-324-5p hsa-miR-335-5p hsa-miR-340-5p hsa-miR-34a-5p hsa-miR-375-3p hsa-miR-377-3p
hsa-miR-423-5p hsa-miR-7-5p hsa-miR-744-5p hsa-miR-766-3p hsa-miR-877-5p hsa-miR-9-5p hsa-miR-92a-3p hsa-miR-92b-3p hsa-miR-941 hsa-miR-96-5p hsa-miR-99a-5p hsa-miR-99b-3p hsa-miR-99b-5p
